# poly(U)-specific exoribonuclease activity, producing 3' uridine cyclic phosphate ends

Organism: Saccharomyces cerevisiae S288C
Source: Gene Ontology annotations
Aspect: molecular function
Evidence codes: IBA biological aspect of ancestor; IDA direct assay; IEA electronic annotation; ISS sequence or structural similarity

Catalysis of the reaction: a 3'-end uridylyl-uridine-RNA = a 3'-end 2',3'-cyclophospho-uridine-RNA + uridine.

Genes annotated directly (1):
- USB1 (phosphoric diester hydrolase): enables, IDA PMID:28887445; IBA; IEA; ISS PMID:23022480

Identifier: GO:1990838
Parent terms: is a 3'-5'-RNA exonuclease activity
